Set: pls3
Species: Homo sapiens
Database: Harmonizome dataset GeneRIF Biological Term Annotations
Description: plastin 3. Plastins are a family of actin-binding proteins that are conserved throughout eukaryote evolution and expressed in most tissues of higher eukaryotes. In humans, two ubiquitous plastin isoforms (L and T) have been identified. Plastin 1 (otherwise known as Fimbrin) is a third distinct plastin isoform which is specifically expressed at high levels in the small intestine. The L isoform is expressed only in hemopoietic cell lineages, while the T isoform has been found in all other normal cells of solid tissues that have replicative potential (fibroblasts, endothelial cells, epithelial cells, melanocytes, etc.). The C-terminal 570 amino acids of the T-plastin and L-plastin proteins are 83% identical. It contains a potential calcium-binding site near the N terminus. Alternate splicing results in multiple transcript variants.[provided by RefSeq, Feb 2010] (NCBI Entrez Gene Database, 5358)
Set type: biological term
Association: gene-biological term associations from literature-supported statements describing functions of genes
Measurement: association by literature curation

Genes (7):
- BID (BH3 interacting domain death agonist)
- KIR3DL2 (killer cell immunoglobulin like receptor, three Ig domains and long cytoplasmic tail 2)
- LCP1 (lymphocyte cytosolic protein 1)
- NCR1 (natural cytotoxicity triggering receptor 1)
- PLS3 (plastin 3)
- PLSCR3 (phospholipid scramblase 3)
- PRKCD (protein kinase C delta)
